DHRS4-AS1 (Homo sapiens): relations recorded in curated interaction databases

DHRS4-AS1 interacts with FYN (IntAct) [PMID 31413325].